Organism: Homo sapiens
Source: Enrichr library DGIdb Drug Targets 2024
Set type: protein targets of a drug or compound
Resource: https://dgidb.org/

Genes (28):
RAF1 NTRK1 BRAF RET FRK ZHX2 TEK KRAS FGFR2 PDGFRB MAP2K1 FLT1 FGFR3 PIK3CA PTEN PDGFRA KDR NRAS FLT4 FGFR1 EPHA2 KIT ARAF VHL MAPK11
YES1 DDR2 ABL1

Gene set: REGORAFENIB
